Gene list: Hereditary vascular retinopathy
Species: Homo sapiens
Database: Enrichr library Rare Diseases AutoRIF Gene Lists
Set type: genes associated with a disease
Resource: https://amp.pharm.mssm.edu/geneshot/

Genes (110):
- AXL (AXL receptor tyrosine kinase)
- IDE (insulin degrading enzyme)
- PAX2 (paired box 2)
- TTR (transthyretin)
- CNTN4 (contactin 4)
- IFT140 (intraflagellar transport 140)
- CD34 (CD34 molecule)
- TM6SF2 (transmembrane 6 superfamily member 2)
- FZD4 (frizzled class receptor 4)
- CRB1 (crumbs cell polarity complex component 1)
- COL2A1 (collagen type II alpha 1 chain)
- ACVRL1 (activin A receptor like type 1)
- SACS (sacsin molecular chaperone)
- TREX2 (three prime repair exonuclease 2)
- COL4A1 (collagen type IV alpha 1 chain)
- HELB (DNA helicase B)
- EYS (EGF-like photoreceptor maintenance factor)
- NOS1 (nitric oxide synthase 1)
- MTHFR (methylenetetrahydrofolate reductase)
- OTX2 (orthodenticle homeobox 2)
- CRX (cone-rod homeobox)
- ARC (activity regulated cytoskeleton associated protein)
- NR2E3 (nuclear receptor subfamily 2 group E member 3)
- STAM (signal transducing adaptor molecule)
- NRL (neural retina leucine zipper)
- PVR (PVR cell adhesion molecule)
- CTNS (cystinosin, lysosomal cystine transporter)
- RHO (rhodopsin)
- NOTO (notochord homeobox)
- CTNNB1 (catenin beta 1)
- PRCD (photoreceptor disc component)
- BEST1 (bestrophin 1)
- HBA1 (hemoglobin subunit alpha 1)
- ABO (ABO, alpha 1-3-N-acetylgalactosaminyltransferase and alpha 1-3-galactosyltransferase)
- SAG (S-antigen visual arrestin)
- ESCO1 (establishment of sister chromatid cohesion N-acetyltransferase 1)
- SRF (serum response factor)
- CNTNAP1 (contactin associated protein 1)
- PAX6 (paired box 6)
- FAP (fibroblast activation protein alpha)
- FLI1 (Fli-1 proto-oncogene, ETS transcription factor)
- PTTG1 (PTTG1 regulator of sister chromatid separation, securin)
- RPE65 (retinoid isomerohydrolase RPE65)
- CHM (CHM Rab escort protein)
- TREX1 (three prime repair exonuclease 1)
- AGA (aspartylglucosaminidase)
- LRP5 (LDL receptor related protein 5)
- TSPAN12 (tetraspanin 12)
- RS1 (retinoschisin 1)
- CYP4V2 (cytochrome P450 family 4 subfamily V member 2)
- JAK2 (Janus kinase 2)
- RLBP1 (retinaldehyde binding protein 1)
- A1CF (APOBEC1 complementation factor)
- JAG1 (jagged canonical Notch ligand 1)
- GRK1 (G protein-coupled receptor kinase 1)
- KIF11 (kinesin family member 11)
- ELOVL4 (ELOVL fatty acid elongase 4)
- APC (APC regulator of Wnt signaling pathway)
- GFAP (glial fibrillary acidic protein)
- NANOG (Nanog homeobox)
- NOTCH3 (notch receptor 3)
- PTEN (phosphatase and tensin homolog)
- POR (cytochrome p450 oxidoreductase)
- SLA (Src like adaptor)
- CAST (calpastatin)
- VHL (von Hippel-Lindau tumor suppressor)
- ERG (ETS transcription factor ERG)
- ABCA4 (ATP binding cassette subfamily A member 4)
- HTRA1 (HtrA serine peptidase 1)
- WNT3A (Wnt family member 3A)
- COL18A1 (collagen type XVIII alpha 1 chain)
- LPL (lipoprotein lipase)
- CAD (carbamoyl-phosphate synthetase 2, aspartate transcarbamylase, and dihydroorotase)
- PDGFB (platelet derived growth factor subunit B)
- CAPS (calcyphosine)
- MITF (melanocyte inducing transcription factor)
- RLF (RLF zinc finger)
- GK (glycerol kinase)
- ABCC6 (ATP binding cassette subfamily C member 6)
- VEGFA (vascular endothelial growth factor A)
- PDGFRB (platelet derived growth factor receptor beta)
- ZNF408 (zinc finger protein 408)
- ALB (albumin)
- BAD (BCL2 associated agonist of cell death)
- POLE (DNA polymerase epsilon, catalytic subunit)
- CACNA1F (calcium voltage-gated channel subunit alpha1 F)
- TG (thyroglobulin)
- RCBTB1 (RCC1 and BTB domain containing protein 1)
- ATOH7 (atonal bHLH transcription factor 7)
- CETP (cholesteryl ester transfer protein)
- RASIP1 (Ras interacting protein 1)
- MYC (MYC proto-oncogene, bHLH transcription factor)
- CRYBA1 (crystallin beta A1)
- SCD (stearoyl-CoA desaturase)
- NODAL (nodal growth differentiation factor)
- EFEMP1 (EGF-like fibulin extracellular matrix protein 1)
- ANG (angiogenin)
- NOTCH4 (notch receptor 4)
- NDP (norrin cystine knot growth factor NDP)
- FOXC1 (forkhead box C1)
- MAG (myelin associated glycoprotein)
- RPE (ribulose-5-phosphate-3-epimerase)
- PNPLA3 (patatin like domain 3, 1-acylglycerol-3-phosphate O-acyltransferase)
- TIMP3 (TIMP metallopeptidase inhibitor 3)
- ICAM1 (intercellular adhesion molecule 1)
- ANGPTL4 (angiopoietin like 4)
- NLRP3 (NLR family pyrin domain containing 3)
- COL4A2 (collagen type IV alpha 2 chain)
- BDNF (brain derived neurotrophic factor)
- PDE6B (phosphodiesterase 6B)
